cecal atresia
Mus musculus, Mouse Genome Informatics, Mammalian Phenotype annotations of single-gene genotypes

congenital blockage or absence of the lumen of the cecum

Identifier: MP:0009510
Synonyms: caecum atresia; cecum atresia
Parent terms: is a abnormal cecum morphology

Genes whose perturbation gives this phenotype (2):
- Fgf10 (fibroblast growth factor 10): Fgf10<tm1Ska>/Fgf10<tm1Ska> PMID:15234214; Fgf10<tm1.1(cre/ERT2)Sbel>/Fgf10<tm1.1(cre/ERT2)Sbel> PMID:22719891
- Fgfr2 (fibroblast growth factor receptor 2): Fgfr2<tm1.1Dsn>/Fgfr2<tm1.1Dsn> PMID:15234214
